AUTOINFLAMMATORY SYNDROME, FAMILIAL, X-LINKED, BEHCET-LIKE 2
Homo sapiens, Rat Genome Database disease ontology annotations

This disease is an X-linked recessive disorder characterized by the onset of inflammatory symptoms in the first decade of life in male patients. The disorder results from a defect in ELF4, which normally acts as a negative regulator of inflammatory disease.

Identifier: DOID:9005800
Synonyms: AIFBL2; DEFICIENCY IN ELF4, X-LINKED; DEX; ELF4-RELATED CONDITION
Parent terms: is a X-linked recessive disease; is a Familial Behcet-Like Autoinflammatory Syndrome
Evidence codes: IAGP association of genotype and phenotype

Genes annotated directly (1):
- ELF4 (E74 like ETS transcription factor 4): IAGP from ClinVar; IAGP from OMIM; IAGP from ClinVar PMID:25741868
